# negative regulation of protein localization to nucleolus (GO:1904750)

Organism: Homo sapiens
Source: miEAA, GO Annotations indirect mature

microRNAs (32):
hsa-let-7b-5p, hsa-miR-1236-3p, hsa-miR-1827, hsa-miR-203b-3p, hsa-miR-218-5p, hsa-miR-2467-3p, hsa-miR-3158-5p, hsa-miR-3670, hsa-miR-3678-3p, hsa-miR-3679-3p, hsa-miR-3929, hsa-miR-4478, hsa-miR-4663, hsa-miR-4668-3p, hsa-miR-4680-5p, hsa-miR-4698, hsa-miR-4716-5p, hsa-miR-4722-5p, hsa-miR-4753-5p, hsa-miR-4768-3p, hsa-miR-485-5p, hsa-miR-500a-5p, hsa-miR-501-5p, hsa-miR-5581-3p, hsa-miR-587,
hsa-miR-615-3p, hsa-miR-6808-5p, hsa-miR-6884-5p, hsa-miR-6893-5p, hsa-miR-7158-3p, hsa-miR-8063, hsa-miR-940
